Organism: Schizosaccharomyces pombe
Source: Gene Ontology annotations
Aspect: molecular function
Evidence codes: IDA direct assay

Genes annotated directly (2):
- ase1: enables, IDA (part of mitotic spindle midzone assembly) PMID:17254972
- mal3 (microtubule-binding protein Mal3): enables, IDA PMID:22500803

GO term: microtubule lateral binding
Binding to the side of a microtubule.
Identifier: GO:0099609
Parent terms: is a microtubule binding
